Disease: Idiopathic Generalized Epilepsy
Species: Xenopus laevis
Database: Alliance of Genome Resources disease annotations
Description: This s a type of epilepsy where seizures originate from both sides of the brain simultaneously, with no identifiable structural abnormality. It is characterized by generalized seizures, including absence, myoclonic, and generalized tonic-clonic seizures. IGE is often considered genetic, with a predisposition to seizures due to genetic factors.
Identifier: DOID:9009315
Synonyms: EIG; genetic generalized epilepsy; primary generalized epilepsy
Parent terms: is a generalized epilepsy
Child terms with annotated genes: generalized epilepsy with febrile seizures plus (9); myoclonic-atonic epilepsy (4); idiopathic generalized epilepsy 20 (2)
Evidence codes: IEA electronic annotation

Associated genes (18):
- cacna1a.L (calcium channel, voltage-dependent, P/Q type, alpha 1A subunit L homeolog): implicated via orthology, IEA based on CACNA1A (Hsa)
- cacna1a.S (calcium channel, voltage-dependent, P/Q type, alpha 1A subunit S homeolog): implicated via orthology, IEA based on CACNA1A (Hsa)
- cacnb4.L (calcium channel, voltage-dependent, beta 4 subunit L homeolog): implicated via orthology, IEA based on CACNB4 (Hsa)
- cacnb4.S (calcium channel, voltage-dependent, beta 4 subunit S homeolog): implicated via orthology, IEA based on CACNB4 (Hsa)
- casr.S (calcium-sensing receptor S homeolog): implicated via orthology, IEA based on CASR (Hsa)
- hcn4.L (hyperpolarization activated cyclic nucleotide gated potassium channel 4 L homeolog): implicated via orthology, IEA based on HCN4 (Hsa)
- hcn4.S (hyperpolarization activated cyclic nucleotide gated potassium channel 4 S homeolog): implicated via orthology, IEA based on HCN4 (Hsa)
- kcnma1.L (potassium calcium-activated channel subfamily M alpha 1 L homeolog): implicated via orthology, IEA based on KCNMA1 (Hsa)
- rorb.2.L (RAR-related orphan receptor B, gene 2 L homeolog): implicated via orthology, IEA based on RORB (Hsa)
- rorb.2.S (RAR-related orphan receptor B, gene 2 S homeolog): implicated via orthology, IEA based on RORB (Hsa)
- rorb.L (RAR related orphan receptor B L homeolog): implicated via orthology, IEA based on RORB (Hsa)
- rorb.S (RAR related orphan receptor B S homeolog): implicated via orthology, IEA based on RORB (Hsa)
- slc12a5.L (solute carrier family 12 member 5 L homeolog): implicated via orthology, IEA based on SLC12A5 (Hsa)
- slc12a5.S (solute carrier family 12 member 5 S homeolog): implicated via orthology, IEA based on SLC12A5 (Hsa)
- slc2a1.L (solute carrier family 2 (facilitated glucose transporter), member 1 L homeolog): implicated via orthology, IEA based on SLC2A1 (Hsa)
- slc2a1.S (solute carrier family 2 (facilitated glucose transporter), member 1 S homeolog): implicated via orthology, IEA based on SLC2A1 (Hsa)
- usp25.L (ubiquitin specific peptidase 25 L homeolog): implicated via orthology, IEA based on USP25 (Hsa)
- usp25.S (ubiquitin specific peptidase 25 S homeolog): implicated via orthology, IEA based on USP25 (Hsa)

Further genes annotated to more specific terms (15):
hcn1.L, stx1b.L, tbc1d24.L, zfhx3.L, scn1a.S, slc32a1.S, tbc1d24.2.S, slc6a1.S, scn1b.L, gabrd.L, zfhx3.S, scn1b.S, scn1a.L, hcn1.S, tbc1d24.2.L
